Relations of Homo sapiens STMN1 in curated interaction databases, through Pathway Commons

STMN1 interacts with AGR2 (BioGRID) [PMID 35831314]; AHCYL1 (BioGRID) [PMID 22939629]; AHNAK (BioGRID) [PMID 26344197]; ANP32A (BioGRID) [PMID 24981860]; ANP32B (BioGRID) [PMID 24981860]; ANXA5 (BioGRID) [PMID 24981860]; ATG13 (BioGRID) [PMID 35271311]; ATP5IF1 (BioGRID) [PMID 24981860]; ATP6V1H (BioGRID) [PMID 26344197]; AURKA (BioGRID) [PMID 32989298]; BAG3 (BioGRID) [PMID 23824909]; BAP1 (BioGRID) [PMID 35446349]; BASP1 (BioGRID) [PMID 24981860]; BMI1 (IntAct/BioGRID) [PMID 34316702]; BRD4 (BioGRID) [PMID 32416067]; CALM1 (BioGRID) [PMID 24981860]; CALM2 (BioGRID) [PMID 24981860]; CALM3 (BioGRID) [PMID 24981860]; CALR (BioGRID) [PMID 24981860]; CAMK2G (BioGRID) [PMID 21768358]; CD274 (BioGRID) [PMID 32941674]; CDC27 (BioGRID) [PMID 32152539]; CDC42 (BioGRID) [PMID 26344197]; CDK1 (BioGRID/HPRD) [PMID 8325880, 8376365]; CDK2 (BioGRID) [PMID 21319273].
STMN1 interacts with CDKN1B (BIND/IntAct/BioGRID/HPRD) [PMID 15652749]; CDKN3 (IntAct/BioGRID) [PMID 28330616]; CEP78 (BioGRID) [PMID 24981860]; CFTR (IntAct) [PMID 36012204]; CHEK2 (IntAct/BioGRID) [PMID 25640309]; COPS5 (BioGRID) [PMID 31950832]; CSNK2A1 (BioGRID/HPRD) [PMID 8325880, 8376365]; CUL3 (BioGRID) [PMID 35563538]; DCAF15 (BioGRID) [PMID 31452512]; DDX39B (BioGRID) [PMID 24981860]; DTNA (BioGRID) [PMID 20111909]; DUSP22 (IntAct/BioGRID) [PMID 28330616]; DUT (BioGRID) [PMID 26344197]; EEF1D (BioGRID) [PMID 26344197]; EIF6 (BioGRID) [PMID 24981860]; EP300 (BioGRID) [PMID 30110629]; ERBB2 (IntAct/BioGRID) [PMID 31980649]; EZH2 (BioGRID) [PMID 36517590]; FANCC (BioGRID) [PMID 26466335]; FKBP3 (BioGRID) [PMID 24981860]; FN1 (BioGRID) [PMID 19738201]; FOSL2 (IntAct/BioGRID) [PMID 26496610]; FOXO1 (BioGRID) [PMID 36964488]; GBP2 (BioGRID) [PMID 33961781]; GDI2 (BioGRID) [PMID 26344197].
STMN1 interacts with GLP1R (BioGRID) [PMID 23864651]; GPC1 (BioGRID) [PMID 27576135]; GRPEL1 (BioGRID) [PMID 26344197]; HLA-B (IntAct) [PMID 17353931]; HMGB2 (BioGRID) [PMID 24981860]; HMGN1 (BioGRID) [PMID 24981860]; HPDL (BioGRID) [PMID 22939629]; HSPA5 (IntAct/BioGRID/HPRD) [PMID 10197448, 26496610, 36042349]; HSPA8 (IntAct/BioGRID/HPRD) [PMID 10197448, 29568061]; HSPA9 (BioGRID) [PMID 26344197]; HSPB1 (BioGRID) [PMID 26344197]; HSPE1 (BioGRID) [PMID 24981860]; HUNK (IntAct) [PMID 35914814]; HUWE1 (BioGRID) [PMID 25147182]; IMPA2 (BioGRID) [PMID 26344197]; IMPDH2 (BioGRID) [PMID 34079125]; ITGA4 (BioGRID) [PMID 22623428]; JPT1 (BioGRID) [PMID 26344197]; JPT2 (BioGRID) [PMID 26344197]; KLF16 (IntAct/BioGRID) [PMID 35140242]; LINC00632 (BioGRID) [PMID 36527092]; LMNA (BioGRID) [PMID 35271311]; MAPK3 (BioGRID/HPRD) [PMID 8325880, 8376365]; MAPT (IntAct) [PMID 26269332, 35063084]; MARCKS (BioGRID) [PMID 24981860].
STMN1 interacts with MIF (BioGRID) [PMID 24981860]; MYL6 (BioGRID) [PMID 26344197]; MYO1E (BioGRID) [PMID 26344197]; NAA40 (BioGRID) [PMID 33916271]; NACA (BioGRID) [PMID 24981860]; NADK2 (BioGRID) [PMID 22939629]; NDUFV1 (BioGRID) [PMID 22939629]; NEDD4 (IntAct/BioGRID) [PMID 24981860]; NSF (BioGRID) [PMID 33961781]; NUDCD2 (BioGRID) [PMID 26344197]; OR2C1 (BioGRID) [PMID 24981860]; OTUB1 (IntAct) [PMID 26752685]; PAN2 (BioGRID) [PMID 23398456]; PARK7 (BioGRID) [PMID 24981860]; PDCD5 (BioGRID) [PMID 26344197]; PDIA3 (BioGRID) [PMID 24981860]; PDIA4 (BioGRID) [PMID 24981860]; PDLIM1 (BioGRID) [PMID 26344197]; PEBP1 (IntAct/BioGRID) [PMID 24981860, 31980649]; PFDN2 (BioGRID) [PMID 26344197]; PFN1 (BioGRID) [PMID 24981860]; PGAM1 (BioGRID) [PMID 24981860]; PGK1 (BioGRID) [PMID 24981860]; PHOSPHO1 (IntAct/BioGRID) [PMID 28330616]; PINX1 (IntAct) [PMID 17353931].
STMN1 interacts with PIWIL1 (BioGRID) [PMID 26317901]; PPARG (IntAct) [PMID 20195357]; PPIB (BioGRID) [PMID 24981860]; PPM1G (BioGRID) [PMID 26344197]; PRDX3 (BioGRID) [PMID 24981860]; PRKACA (BioGRID/HPRD) [PMID 8325880, 8376365]; PRKCA (BioGRID) [PMID 8325880]; PRKCSH (BioGRID) [PMID 24981860]; PTMA (BioGRID) [PMID 24981860]; PTMS (BioGRID) [PMID 24981860]; RAB1A (BioGRID) [PMID 26344197]; RBM8A (BioGRID) [PMID 24981860]; RLIM (BioGRID) [PMID 24686088, 26317901]; RPRD1B (BioGRID) [PMID 24981860]; RPS28 (BioGRID) [PMID 24981860]; RUVBL1 (IntAct) [PMID 25857266]; S100A16 (BioGRID) [PMID 22939629]; SEPTIN2 (IntAct/BioGRID) [PMID 21900206]; SESTD1 (IntAct/BioGRID) [PMID 25416956]; SIVA1 (BioGRID) [PMID 21768358, 26497317]; SNCA (BioGRID) [PMID 36634849]; SOD1 (IntAct/BioGRID) [PMID 24981860, 29128334]; STAT1 (IntAct) [PMID 26966684]; STAT3 (BioGRID/HPRD) [PMID 16401721, 23333463]; STAU1 (BioGRID) [PMID 36232890].
STMN1 interacts with STIP1 (BioGRID) [PMID 22939629]; STMN2 (BioGRID) [PMID 33961781]; STMN3 (BioGRID) [PMID 33961781]; SUMO2 (BioGRID) [PMID 24981860]; TGOLN2 (BioGRID) [PMID 35696571]; TIPARP (BioGRID) [PMID 35439318]; TKT (BioGRID) [PMID 24981860]; TNIP2 (BioGRID) [PMID 27609421]; TP53 (IntAct) [PMID 25857266]; TPM2 (BioGRID) [PMID 22939629, 26344197]; TPM3 (BioGRID) [PMID 24981860, 26344197]; TRIM24 (IntAct/BioGRID) [PMID 24981860]; TRIM28 (BioGRID) [PMID 26344197]; TRIM67 (BioGRID) [PMID 36215168]; TRPC5 (BioGRID) [PMID 12858178]; TUBA1B (BioGRID) [PMID 26317901]; TUBB3 (BioGRID) [PMID 26317901]; TUBB4B (BioGRID) [PMID 35271311]; TYMS (BioGRID) [PMID 26344197]; UBE2O (BioGRID) [PMID 36273042]; UBQLN1 (BioGRID) [PMID 26344197]; UBQLN4 (IntAct/BioGRID/HPRD) [PMID 16713569]; UHMK1 (HPRD) [PMID 7724523]; VCAM1 (IntAct/BioGRID) [PMID 19738201, 22623428]; VCP (BioGRID) [PMID 23383273].
STMN1 interacts with VHL (IntAct) [PMID 17353931]; XRCC6 (BioGRID) [PMID 30585729]; ZDHHC5 (IntAct) [PMID 31402609]; ZNRD2 (BioGRID) [PMID 22939629]; ZRANB1 (BioGRID) [PMID 35944360].